Proximal spinal muscular atrophy
Homo sapiens, Enrichr library Rare Diseases AutoRIF Gene Lists

Set type: genes associated with a disease
Resource: https://amp.pharm.mssm.edu/geneshot/

Genes (117):
- MAP1B (microtubule associated protein 1B)
- TRPV4 (transient receptor potential cation channel subfamily V member 4)
- SLA (Src like adaptor)
- VRK1 (VRK serine/threonine kinase 1)
- SMN2 (survival of motor neuron 2, centromeric)
- CASP3 (caspase 3)
- CDKN2A (cyclin dependent kinase inhibitor 2A)
- ASAH1 (N-acylsphingosine amidohydrolase 1)
- TRA2B (transformer 2 beta homolog)
- TG (thyroglobulin)
- TNFRSF11A (TNF receptor superfamily member 11a)
- DHFR (dihydrofolate reductase)
- MAZ (MYC associated zinc finger protein)
- RAB6A (RAB6A, member RAS oncogene family)
- CD36 (CD36 molecule (CD36 blood group))
- BICD2 (BICD cargo adaptor 2)
- GLA (galactosidase alpha)
- GEMIN2 (gem nuclear organelle associated protein 2)
- MSTN (myostatin)
- MARCO (macrophage receptor with collagenous structure)
- ATF6 (activating transcription factor 6)
- NAPB (NSF attachment protein beta)
- VAPB (VAMP associated protein B and C)
- NKX2-2 (NK2 homeobox 2)
- CHM (CHM Rab escort protein)
- HSPB3 (heat shock protein family B (small) member 3)
- ZPR1 (ZPR1 zinc finger)
- DYNC1H1 (dynein cytoplasmic 1 heavy chain 1)
- APOA2 (apolipoprotein A2)
- IGHMBP2 (immunoglobulin mu DNA binding protein 2)
- SELL (selectin L)
- AHR (aryl hydrocarbon receptor)
- FES (FES proto-oncogene, tyrosine kinase)
- SMNDC1 (survival motor neuron domain containing 1)
- STAM (signal transducing adaptor molecule)
- SYT7 (synaptotagmin 7)
- ABR (ABR activator of RhoGEF and GTPase)
- MAK (male germ cell associated kinase)
- MBP (myelin basic protein)
- TNR (tenascin R)
- CBS (cystathionine beta-synthase)
- SRM (spermidine synthase)
- SYT2 (synaptotagmin 2)
- NMU (neuromedin U)
- HNRNPA2B1 (heterogeneous nuclear ribonucleoprotein A2/B1)
- RYR2 (ryanodine receptor 2)
- GSK3B (glycogen synthase kinase 3 beta)
- CELF2 (CUGBP Elav-like family member 2)
- RBMY1A1 (RNA binding motif protein Y-linked family 1 member A1)
- RYR3 (ryanodine receptor 3)
- SV2A (synaptic vesicle glycoprotein 2A)
- HEXA (hexosaminidase subunit alpha)
- CAPN3 (calpain 3)
- NMS (neuromedin S)
- STAR (steroidogenic acute regulatory protein)
- POLE (DNA polymerase epsilon, catalytic subunit)
- CLC (Charcot-Leyden crystal galectin)
- CFTR (CF transmembrane conductance regulator)
- BORA (BORA aurora kinase A activator)
- POMC (proopiomelanocortin)
- RB1 (RB transcriptional corepressor 1)
- ATP7A (ATPase copper transporting alpha)
- CAV2 (caveolin 2)
- FAP (fibroblast activation protein alpha)
- GTF2H2 (general transcription factor IIH subunit 2)
- MTM1 (myotubularin 1)
- C7 (complement C7)
- MYH2 (myosin heavy chain 2)
- CHAT (choline O-acetyltransferase)
- C6 (complement C6)
- GPT (glutamic--pyruvic transaminase)
- DMD (dystrophin)
- CNTF (ciliary neurotrophic factor)
- UPF1 (UPF1 RNA helicase and ATPase)
- CA2 (carbonic anhydrase 2)
- MADD (MAP kinase activating death domain)
- CHCHD10 (coiled-coil-helix-coiled-coil-helix domain containing 10)
- SOD1 (superoxide dismutase 1)
- ETFDH (electron transfer flavoprotein dehydrogenase)
- C2 (complement C2)
- SPTA1 (spectrin alpha, erythrocytic 1)
- PMP22 (peripheral myelin protein 22)
- SV2B (synaptic vesicle glycoprotein 2B)
- ADM (adrenomedullin)
- SYT1 (synaptotagmin 1)
- PXMP2 (peroxisomal membrane protein 2)
- STX1B (syntaxin 1B)
- PRKN (parkin RBR E3 ubiquitin protein ligase)
- GAN (gigaxonin)
- CRABP1 (cellular retinoic acid binding protein 1)
- FUS (FUS DNA/RNA binding protein)
- COIL (coilin)
- SETX (senataxin)
- TTN (titin)
- SMN1 (survival of motor neuron 1, telomeric)
- ACTA1 (actin alpha 1, skeletal muscle)
- GARS1 (glycyl-tRNA synthetase 1)
- DCD (dermcidin)
- RYR1 (ryanodine receptor 1)
- HTRA2 (HtrA serine peptidase 2)
- NAIP (NLR family apoptosis inhibitory protein)
- C5 (complement C5)
- BAX (BCL2 associated X, apoptosis regulator)
- SCD (stearoyl-CoA desaturase)
- FAS (Fas cell surface death receptor)
- BDNF (brain derived neurotrophic factor)
- F5 (coagulation factor V)
- LMNA (lamin A/C)
- APOE (apolipoprotein E)
- CRABP2 (cellular retinoic acid binding protein 2)
- C3 (complement C3)
- STS (steroid sulfatase)
- BCL2 (BCL2 apoptosis regulator)
- TBCE (tubulin folding cofactor E)
- NODAL (nodal growth differentiation factor)
- CTRL (chymotrypsin like)
- APP (amyloid beta precursor protein)
